Organism: Homo sapiens
Source: Harmonizome dataset Pathway Commons Protein-Protein Interactions
Set type: interacting protein
Association: protein-protein associations from low-throughput or high-throughput protein-protein interaction data
Measurement: association by data aggregation

Genes (99):
MAPK11, SHB, NCKAP1, IL13RA1, IL7R, CD3G, B2M, AKT3, RAC1, WASF1, UGCG, STAT5A, CD3E, UBC, CBL, SOCS3, WASF2, MAPK14, IL4, CD3D, AKT2, RHOB, CISH, RHOC, MAPK9,
CYTH2, AXL, SMPD1, ETS2, APC, RHOA, ICAM1, MAPK8, ETS1, STAT1, NRAS, ADAP1, IL9R, CD247, CD8B, CYFIP2, IL7, BTK, PRKCZ, SYK, EPS8, MAP2K1, LCK, JAK3, ABI1,
CYTH3, HLA-A, JAK1, PRKCE, IL2, IL15, PRKCB, CYTH1, STAT6, CAPNS1, SOCS1, WWP2, ARHGEF4, WWP1, SGMS1, IL4R, KRAS, IL15RA, HRAS, ABI2, NEDD4, DOK1, GAB1, STAT5B, PTPRJ,
MTOR, STK4, ITK, SGK1, PDPK1, AKT1, PIK3R1, VAV2, JAK2, ARF6, STAT3, IKZF3, SOCS5, PIK3CA, BRK1, SOS1, DOK2, MAP2K2, ARAP3, IL2RB, SHC1, GSN, CD8A, GRB2

Set: IL2RG
interleukin 2 receptor, gamma. The protein encoded by this gene is an important signaling component of many interleukin receptors, including those of interleukin -2, -4, -7 and -21, and is thus referred to as the common gamma chain. Mutations in this gene cause X-linked severe combined immunodeficiency (XSCID), as well as X-linked combined immunodeficiency (XCID), a less severe immunodeficiency disorder. [provided by RefSeq, Mar 2010] (NCBI Entrez Gene Database, 3561)
Link: http://www.ncbi.nlm.nih.gov/gene/3561
